Set: camera-type eye photoreceptor cell differentiation (GO:0060219)
Species: Danio rerio
Database: FishEnrichr library GO Biological Process 2018
Set type: genes annotated to a Gene Ontology biological process

Genes (17):
- dctn1b (dynactin subunit 1b)
- prom1a (prominin 1a)
- cdipt (CDP-diacylglycerol--inositol 3-phosphatidyltransferase (phosphatidylinositol synthase))
- pcdh17 (protocadherin 17)
- rx1 (retinal homeobox gene 1)
- prom1b (prominin 1 b)
- ehmt2 (euchromatic histone lysine methyltransferase 2)
- znf644b (zinc finger protein 644b)
- rx2 (retinal homeobox gene 2)
- tubgcp4 (tubulin gamma complex component 4)
- dync1h1 (dynein, cytoplasmic 1, heavy chain 1)
- pax6a (paired box 6a)
- tbx2b (T-box transcription factor 2b)
- insm1a (INSM transcriptional repressor 1a)
- gdf6a (growth differentiation factor 6a)
- dctn1a (dynactin subunit 1a)
- znf644a (zinc finger protein 644a)
